# aminophospholipid translocation

Organism: Canis lupus familiaris
Source: Gene Ontology annotations
Aspect: biological process
Evidence codes: IEA electronic annotation

The movement of an aminophospholipid molecule from one leaflet of a membrane bilayer to the opposite leaflet.

Genes annotated directly: involved in, IEA (4):
ATP11A, ATP8A1, ATP8B1, CDC50B

Identifier: GO:0140331
Parent terms: is a aminophospholipid transport; is a phospholipid translocation
